Organism: Homo sapiens
Source: Probes & Drugs

Targets (8):
- CCNH (cyclin H): biochemical pActivity 7.39; cellular pActivity 7.7
- CCNK (cyclin K): biochemical pActivity 7.7
- CCNT1 (cyclin T1): biochemical pActivity 6.04
- CDK12 (cyclin dependent kinase 12): biochemical pActivity 6.7
- CDK2 (cyclin dependent kinase 2): biochemical pActivity 5.67
- CDK7 (cyclin dependent kinase 7): inhibitor; biochemical pActivity 7.76
- CDK9 (cyclin dependent kinase 9): biochemical pActivity 6.04
- MNAT1 (MNAT1 component of CDK activating kinase): biochemical pActivity 7.39; cellular pActivity 7.7

Compound: mevociclib
